Transcription factor: TSHZ1 (teashirt zinc finger homeobox 1)
Species: Homo sapiens
Database: ChEA3 tissue library, skin
Content: genes co-expressed with the factor in samples of this tissue

Co-expressed genes (300):
ADAM33, OSR2, MYLK, FOXF2, FBLN5, MAP1A, THY1, TWIST1, SLIT2, ENPP2, KANK2, TWIST2, MRGPRF, TBX4, ZCCHC24, ADGRD1, NID2, CD248, MASP1, TRIOBP, PDGFRA, CALHM2, PTGR3, CNTNAP1, CLIP3,
AHRR, PCOLCE, RECK, DDR2, TNS3, RP11-49I11.2, ALDH3B1, IRAG1, NFATC4, TBX5, SIM1, SHOX2, FBLN1, MXRA8, OLFML3, CD99, WNT5A, PODNL1, ARNT2, RP11-56P9.10, PARVA, RP11-641C17.3, TRHDE, S1PR3, PRRX2,
ADGRA2, DRAM1, C1R, ALPK2, BDKRB2, MGLL, SEPTIN11, TTC28, ADAMTS2, FKBP9, NFASC, IGFBP4, MRC2, EFEMP2, SULF1, MAB21L1, HOXA11, RP11-398A8.1, RMDN2, LOXL1, IL1R1, DENND2A, CEMIP, CTD-3057O21.1, COL1A2,
COLEC12, TNS2, LAYN, RP1-172N19.3, RP1-102E24.6, CDH11, BAG2, THBS2, VAMP5, OAF, VSIR, TUB, ADAMTSL5, BST1, PCDH18, FBLN2, MAN2B2, CREB3L1, C14orf132, RIPOR3, FDPSP4, FLT3LG, KIRREL3, SLC2A10, ANO7,
LMCD1, CACNA1C, SELENOM, HMGN3P1, ID2, LGALS1, CXCL12, ATP2B4, FKBP7, F10, LMOD1, KAT6B, C1S, LAMA4, RP11-1042B17.4, RAB3IL1, DRICH1, HECW1, S100A4, COL1A1, DENND2B, TGFB1I1, PDZRN3, LRRC27, VASN,
PODN, IGFBP5, PAPSS2, GS1-388B5.1, BBS4, CSDC2, ADM, FAM110B, SELENBP1, MEIS3, PRR16, EHD3, LPAR1, MSRB3, HOXA10, LBH, MOXD1, SECTM1, CPZ, PKD2, FBLN7, DSEL, NUMBL, ENG, TMEM130,
ZEB1, SYT11, CHST14, CLMP, FZD2, GPX8, PRSS12, TMEM98, RTL8C, KIF26B, PAMR1, RP11-6J24.3, AC090094.1, DPYSL2, RP11-345I18.4, MKX, CD22, NRP1, FBXL7, PTGIS, BACE1, MAPRE2, MAN1C1, PLAC9, AC004980.10,
TCEAL3, AEBP1, SVEP1, LINC00674, FAM114A1, GRIA3, NEXN, NATD1, VGLL3, PMP22, MEIS1, ACSS3, LIMS2, PCDHGA10, RP13-198D9.4, DACT3, AGAP14P, IFITM2, RP1-121G13.3, RP11-347H15.3, RAB3B, PKIG, RP11-810O3.2, SSC5D, TMEM119,
FGF7, DAB2, RP11-551L14.4, PBX1, TSPAN5, ZNF969P, PDE5A, FAP, RNF150, LUM, GLIPR2, ROR2, SLC22A9, GJC2, EVA1B, MAST3, S1PR2, NR2F2, ARMC9, EHD2, SEC31A, CBX6, FBN2, RP1-283E3.4, CERCAM,
SNRPGP14, C1RL, GATA2, RP1-128O3.5, AC240274.1, PDGFRB, AC012454.4, INGX, PGA3, MTND4P30, STING1, ALDH1L2, NIM1K, CDC42EP2, PALM, GAMT, INMT, RP11-428G5.7, SLC66A1LP, FTH1P1, PINLYP, MMP2, EMILIN2, STAT2, CALU,
IL6ST, SEMA5A, AARD, CLHC1, RP11-288E14.2, IL40, FARP1, CHN1, CERKL, PDIA5, CSF1, ARIH2OS, AR, RP11-617J18.1, LDHBP1, ANPEP, JAM3, MYL9, MARCKS, RUNX1T1, PRXL2C, RCN3, CABP4, ATP6V0CP3, RP11-339B9.1,
GLT8D2, WNT2, RP11-254A17.1, CLEC11A, AC066615.1, TNFSF12, CCNB3P1, DEPDC4, NID1, TIRAP, FAM86EP, PDE4A, TMTC1, SOD3, OLA1P2, NFIC, SH2D4A, ACE, RHBG, HIC1, COL5A2, VKORC1, PRRT2, DAPK2, SGCE
